glucosaminyl-phosphatidylinositol O-acyltransferase activity
Macaca mulatta, Gene Ontology annotations

Catalysis of the reaction: 6-(alpha-D-glucosaminyl)-1-(1,2-diacyl-sn-glycero-3-phospho)-1D-myo-inositol + fatty acyl-CoA = 2-acyl-6-(alpha-D-glucosaminyl)-1-(1,2-diacyl-sn-glycero-3-phospho)-1D-myo-inositol + CoA.

Identifier: GO:0032216
Synonyms: glucosaminyl-phosphotidylinositol O-acyltransferase activity
Parent terms: is a acyltransferase activity, transferring groups other than amino-acyl groups
Aspect: molecular function
Evidence codes: IBA biological aspect of ancestor

Genes annotated directly (1):
- PIGW (phosphatidylinositol glycan anchor biosynthesis class W): enables, IBA
